Organism: Mus musculus
Source: miEAA, GO Annotations indirect mature

microRNAs (15):
mmu-miR-128-3p, mmu-miR-130a-3p, mmu-miR-130b-3p, mmu-miR-148a-3p, mmu-miR-148b-3p, mmu-miR-152-3p, mmu-miR-19a-3p, mmu-miR-19b-3p, mmu-miR-301a-3p, mmu-miR-301b-3p, mmu-miR-466f-3p, mmu-miR-466q, mmu-miR-467f, mmu-miR-669c-3p, mmu-miR-672-3p

microRNA set: positive regulation of acetylcholine biosynthetic process (GO:1905923)
